Set: Kidney-L2-Cortical Collecting Duct Intercalated Type A
Species: Homo sapiens
Database: Enrichr library Azimuth 2023
Set type: marker genes of a cell type
Resource: https://azimuth.hubmapconsortium.org/

Genes (9):
ATP6V0D2, ATP6V1C2, CLNK, KIT, PACRG, PDE1C, PTGER3, RHCG, SLC26A7
